Disease: inflammatory bowel disease 14
Species: Homo sapiens
Database: Rat Genome Database disease ontology annotations
Description: An inflammatory bowel disease that has material basis in variation in the IRF5 gene on chromosome 7q32.
Identifier: DOID:0110895
Synonyms: IBD14
Parent terms: is a monogenic disease; is a inflammatory bowel disease
Evidence codes: EXP inferred from experiment; IAGP association of genotype and phenotype

Genes annotated directly (1):
- IRF5 (interferon regulatory factor 5): EXP from CTD | susceptibility, IAGP from OMIM
